Gene set: EBF1
Organism: Homo sapiens
Source: Harmonizome dataset ENCODE Transcription Factor Targets (part 4 of 4)
Set type: transcription factor
Association: target gene-transcription factor associations by binding of transcription factor near transcription start site of gene
Measurement: transcription factor DNA-binding by ChIP-seq
early B-cell factor 1.  (NCBI Entrez Gene Database, 1879)
Link: http://www.ncbi.nlm.nih.gov/gene/1879

Genes, continued:
ADAMTS10, SIRPB1, DNAJA4, SHPK, KIF19, SFT2D1, PPM1M, MSANTD3, MAPK10, LPIN1, PRRG2, CGNL1, LOC100134868, GH1, AAA1, PCTP, LTBP3, GALNT6, SENP7, OIP5-AS1, CXCR1, SURF6, HSF2, MIPEP, BICD2,
ANKRD11, RHBDF1, PHLDA2, SLC35E4, CEACAM19, PCDHGC3, SLC17A7, MGC12916, NAT10, FSBP, ANXA5, ROCK2, RBM19, DPY30, MFNG, GOSR1, CPNE3, ARHGEF5, NOTUM, DFFB, KLKP1, MAP3K14, SNORA12, GPA33, PDSS1,
CCAR1, CDC25B, SESN2, CCL1, SEC61A2, SLC22A15, LOC100506801, ASNSD1, FASTKD5, ODF2L, GPC5, CSGALNACT1, GBF1, EXOC8, ATP5F1A, CABP4, BRI3, RFK, RFC1, CLEC7A, LINGO1, CYS1, PUS3, CAHM, C1orf56,
AP3M2, DRD1, LRRC57, C2CD3, CAP1, CRLS1, FLT3LG, FOXS1, ITGAX, SAMD4A, AIDA, PRRT2, C18orf32, CEP89, ATP10D, GTF2H2C_2, INTS4P2, GLIPR2, CD96, C21orf91, PIK3R6, SYNJ2BP, H2BC3, BUD13, ERLIN1,
PLA2G5, IQGAP1, HTATSF1, GRAMD1A, CYFIP1, PSRC1, ATP6V0CP3, HMBOX1, AAMP, AKAP8, MIR4673, STAMBPL1, DARS2, CAMLG, RTN4RL2, PJVK, CPEB1, MUC1, TACR1, CD200R1L, MAST2, HOOK1, LMO4, ECHDC2, STX8,
SAP18, OTUD4, PITPNA, MRE11, HINT3, MAMDC4, HUWE1, FBXO16, AGTRAP, OR7D4, MUL1, GTF3C4, ICAM1, FXN, PFDN5, RPL36A, SUN1, GIT1, MEGF10, SPEN, AP1AR, ASB9P1, DSN1, METTL2B, GDPD1,
AGO4, NRIP1, HSPB9, NUB1, FIS1, LPGAT1, MIR3143, DDX27, DGKA, SIVA1, ID2, PDE4A, CLUHP3, FBXL14, SMDT1, GINS3, SLC75A1, MBOAT7, DZANK1, NPR1, RPN1, LOC730101, B3GALT6, PABIR3, APEX2,
PODNL1, LOC100130691, HDAC11, HLA-DRB5, PGGT1B, CDC42EP4, P2RY2, NICN1, HOXB13, EIF6, KCTD5, LOC100289230, RCC2, HSD11B1L, DDX50, PDCD7, GOPC, LOC100505658, POLR3F, NUP160, CLDN20, PIF1, DIAPH2, SDSL, CPD,
SIMC1, G6PD, NCALD, SNORD81, INTS2, CERCAM, POC1A, LCE1E, SPN, HAUS8, SEC22B, SCAF4, CADPS2, ADCY6, PSME3IP1, ELAVL3, FBXO34, STK36, KCNG3, MIR384, FBXO8, RNF126P1, DUX4L4, FBXL13, CDC14B,
RPN2, SERPINA1, ADSS2, MRPL40, GAD1, PACS1, STIP1, RBL2, HADHA, LIPT1, PET117, PLEKHG3, GMEB1, MAP3K13, PITPNB, ELOVL6, POLL, SNORD12C, LMNA, RYK, LYST, SSX2IP, BRPF3, CNST, ATP5MF,
ASTL, SNAPC3, MAP7D1, NBAS, ITPKA, CA2, PSME4, LOC149950, LILRB4, RELB, F8A1, RPLP0, SP100, SLC26A11, PRRC2C, ANLN, H2AC14, GRK6, CAMP, ADPRH, DLX4, FEN1, STKLD1, PEX10, POLE3,
OPA1, CACYBP, SMUG1, PITRM1, NBPF11, CEP20, PHRF1, LITAF, LNPEP, SLC20A2, SPAG5, MIR3199-2, AFG1L, FAM76B, ATP6V0A1, STAT2, E2F7, GCLM, NSUN5, H2AB3, GEMIN2, RPL23, H4C4, ABTB2, QRICH1,
GCGR, FASTKD1, FLJ21408, ECI1, DCAF5, RNF224, MCOLN1, CBX6, BRAF, LOC100128398, CNIH1, PYY, FRRS1, CCDC110, LOC100507600, CXorf65, MIR484, PALMD, POGLUT2, LOC644961, A4GALT, DLG4, MIR4697, ST3GAL3, PRMT9,
CADM3, PIK3CG, MOSPD1, SORT1, LINC03042, CNTNAP1, SMARCA4, IGF1, ALKBH8, FOXD4L1, ARAP2, GTF3C1, SCFD1, KIF1C, NRG2, MTRNR2L3, CYBB, CFAP58, MIR3945, BBIP1, LOC202181, MAPKAPK5-AS1, SS18L2, PPIH, TSLIG3C,
RAB14, MIR141, KLHL6, RNF113A, DPH3, ETV7, ALLC, CFL1, CALCB, FAM27C, SNORD139, POLD1, PDIA5, PBDC1, SAMD12-AS1, L3MBTL4, KCNMB2, GNL3, SGTA, CYP39A1, GDPD3, MIR1470, EP400P1, CWC22, MCU,
MITD1, MTRFR, FBXO25, OGG1, HM13, CDC42SE1, CPQ, HNRNPK, EPC1, RIPOR3, ATE1, PISD, SNORA52, REL, PEX3, LSM12, MIR4715, INPP5D, C5orf15, RBP5, PTGS1, RWDD4, JUP, CES3, PEX14,
TMEM277P, PGLYRP2, HEXIM2, MELK, PRDM8, HGS, HMGCR, MSN, OLFML2A, INO80B, MC5R, MIR1282, DNAJA3, KATNAL1, ARFIP2, HELLS, SIGLEC5, FHIT, GALC, PSG3, AK2, LOXL4, SBDS, GCC1, LRRC4C,
CABP1, LINC02389, MED14, SYNPO2L, AXDND1, RAB7A, CYP4F30P, SRARP, CEPT1, IRGQ, HSD52, SHMT1, DNAAF9, EXOSC6, SPTSSB, KIAA0513, CHKA, FAM149B1, MYBL2, FABP5P3, MINDY3, SNORA9, GON7, STK26, CNIH2,
KRTAP5-7, PSMA3, MGAT4A, SMC5, LINC00309, LOC653653, PEX2, CD84, ACAD8, PDXDC1, EEF1E1-BLOC1S5, SNORA84, GPR152, RPL35A, INO80, STUB1, SCARNA13, EVC, GLIPR1L1, CRYL1, CHURC1, FEM1A, RPS16, ITGA5, MIF4GD,
DNM2, ELL, RNF146, DMAC2, PDGFRL, CORIN, STARD4, SERF1A, LPIN3, RPE, FGF11, HSBP1L1, PHKA2, PIGO, SPG11, RIC8B, MOV10, LOC100129534, SFT2D2, LDLR, CGB7, LGALS9, MAD2L1, ANKZF1, PSMD14,
GOT2, OR2T1, RAB3IP, INSYN2B, CHRDL1, LRRC59, APOBEC3G, LOC100131289, MIR4781, CAMK1D, RABAC1, HSD17B14, OSCAR, COPG2, COG8, PA2G4, HELQ, RAP1A, ORAI3, CRCP, LAMA1, STRN, MC1R, MALAT1, CLK4,
BATF2, SAFB, MIR142, SYT8, EIF2D, MIR3675, DGAT2, PABIR1, ARL9, DELE1, HIRIP3, MAP2K1, NEMF, BIN2, RAB3A, SYNC, RAP1GDS1, POU2F2, CYB5R2, SNORA21, LRP11, LOC100129046, CLASP2, LAMTOR2, NDUFAF1,
CDC37L1, R3HCC1, SPATA2L, PWP1, OGDH, HNRNPM, ATAD3A, CD200, GOLIM4, LOC100130093, CCNE2, PMVK, RNF14, IFT74, SNU13, RAB34, PRSS8, LGALS12, HMCES, CEP131, PLA2G6, ADRB2, PLIN2, CFAP61, CD81,
PMFBP1, CFAP276, LOC148696, FAM86FP, KMT5B, RFX7, STYX, QTMAN, COTL1, MYL12B, RNU6ATAC, HTR7, DUSP28, VPS26C, NIPAL2, FHIP1A, IRF4, RARA, JAKMIP1, HACD4, RACK1, SCAMP1, LEPROT, MPC1, MIR33B,
CCL15, SGPP2, SLC35A2, ENOSF1, FRAS1, NUCKS1, ST6GALNAC4, DUSP4, SLC25A39, SLFN11, PRAMEF9, HHATL, CELSR1, MIR611, NDUFA8, HPX, AFDN, DCAF17, ACIN1, MAP3K7CL, ACOT4, HELZ2, DPF2, PLCL2, SLC6A4,
FKBP1A-SDCBP2, CLASP1, LOC100270804, NCF1, CSF1, MIR4665, HARS1, SYNGR1, MIR26B, H1-9P, MIR604, POLR3D, STON1, FLJ36000, ECH1, MIB2, SPTLC2, ADGRD1, LINC00852, PDK4, MFGE8, LRRC46, ENTREP3, BTK, PSMC2,
DENND2C, NAA16, NUDCD2, SKA3, FRS2, BOP1, HCFC2, PIP5K1C, NDUFB8, FAM216A, COMT, H2AB1, RPL7, P2RY11, SUOX, ALDH16A1, LSM11, NOTCH2NLA, RGS9, SETDB1, SPR, RRAD, FAM50B, SNORA48, CXorf38,
EMC3, DLGAP1, MIR3175, STAT4, PCSK1, RUSF1, COPS7A, CCDC83, ARHGAP10, RAB9A, NUDCD3, MYL12A, HLTF, HNRNPC, NOC4L, S100A6, SOS2, BRCA2, ITGAM, GAB1, LINS1, MSH2, ACTRT3, MAU2, MTMR1,
LINC00426, SLC26A2, GLIPR1, MIR641, MIEF1, ERMAP, SLC1A4, ANKLE2, INSM1, SNHG11, CLCC1, BTF3L4, H19, LOC286359, IDO1, ARID4A, FOSL1, PARP3, CDK7, EHD1, RPL36AL, ATOH8, TASL, RNU4ATAC, MTIF3,
IGFBP4, PPP1CC, PILRB, SERHL2, SFRP4, SLC7A5P1, RPP38, PRPF18, PTPRK, SELENOK, MEAF6, DMWD, DNAJB11, GLMN, IRF2BP2, PSAP, SYT11, HTT, CBS, KDSR, ICAM5, EMBP1, POLR3GL, SLC66A2, FER1L4,
RSPH3, DDX11L10, CCNG1, ACTR5, NCR2, DAAM1, GRAMD1C, SLC19A2, IFNLR1, NEU3, LOC648987, PNPLA8, CCSER2, FAM174B, ALDOC, PANK2, CHST14, ID3, PDLIM7, PEG10, SIL1, MICOS10, CDC42EP2, ARL6IP6, PXT1,
LRRC1, IPO4, SLC39A1, MIR941-3, LPAR2, BTAF1, HYAL3, FUZ, GMPPB, RPSA, NDEL1, GPD2, IRF2BP1, FAM120B, ACVR2B, HARS2, AQP3, MIR92A1, ZFTA, SRPX2, HOXA1, H2BC17, RUBCNL, IMP3, AFG3L2,
KLHL25, LOC654342, ACD, ABHD16B, SLC25A32, CCDC85A, CDIPT, CLMN, RRN3P3, GATD1, SNORD48, CDKL4, OAZ2, RIOK3, MIR4312, SETDB2, HSPA13, PLEKHG4, BHLHE22, AGPAT1, C6orf141, ELMO2, KIF18B, G6PC3, NOL7,
SSR3, IARS2, ELF4, CCNE1, HDGFL2, DTD1, RNASEL, E2F4, PPP4R3A, OCSTAMP, FNDC3B, HSPA14, LTK, RBM3, ANKRD10, IL4I1, ADRB1, CCDC7, POLA2, TAF10, SLC29A1, PIK3CD, EVL, CEP192, JUNB,
LOC728743, RHNO1, CCDC163, PAX5, CLDND1, C1orf115, CALCRL, NDUFB10, RPL23AP7, NFIA, ST13, CPSF6, TAF9, SHTN1, NFAT5, CHCHD3, MBD5, MCM10, LRRC14B, GEMIN7, CERK, EMID1, PSMA5, AKAP5, RBM26-AS1,
STK32B, MCUB, PPP2R1A, PCLAF, CCR9, SEC31A, RNF5P1, MRPL49, CRYBG1, FAM184A, MFSD1, AGBL5, MAEA, CDYL2, IRF3, F11R, AHSG, NRON, LOC728175, MIR4659A, RPS29, ABCC4, ARPC5, RPS5, FKBP3,
PARM1, EPB41L2, MERTK, POU3F2, BORCS7-ASMT, NFKBIA, RMRP, NSUN5P1, GTF2H1, MIR4493, PRKN, CCR3, NDUFV2, SAT2, RIN3, CD40, H4C16, FOXD2, BLZF1, CSNK1D, RCBTB2, CBR3, BIRC6, SPDYE2B, NAGS,
MYLIP, STARD3, SRD5A1, HPN, MIR1260B, NPL, CILK1, FAM78B, SCARNA16, SDHAP1, CHPT1, ALKBH3, KLF7, GATAD2A, ACTN4, FGFRL1, CLCN3, RETSAT, BRK1, SLC14A2, ASCL1, CMC2, CHEK2, OSBPL11, GNG3,
GSDMB, SPOCD1, DNAI2, PROSER1, STAG1, SNORD58A, PLEKHF1, ARHGAP1, PDHX, COA1, HSPA5, COXFA4, GAA, SCRN3, CDV3, HCG11, MAP2K6, ADSL, ING3, CD38, EPS8, SEC24D, CIRBP, SERPINB9, ABCA9,
SDCCAG8, EPHB6, RIPK4, LPCAT3, ARRDC3, PAQR9, SLC37A4, MIF, LIPA, CSRP1, GPR108, SF3B2, COMMD8, PGAM1, C2orf69, LAPTM5, LRFN4, SF3B4, TAF1D, TRAPPC14, EBF1, SNORA61, LUZP1, MYL6, COA8,
RPS6KB2, RPL24, MTERF1, GUSBP1, SMCO4, EDA2R, SPAG1, KPNB1, NAPSA, ELP3, ANKRD29, MIR1244-3, GIMAP2, ANKRD30BL, ADAT2, EIF3I, H1-1, DPH7, ALG5, AQP4-AS1, SORBS1, IGFBP6, SMIM20, CPZ, CYB5R4,
CISD3, PIGK, PARP12, SNX20, CYP1A1, PDRG1, SNORD78, NHLRC3, MIR642B, DEPDC1B, SNORD93, ANKRD36B, CDH5, ARHGAP42, MLLT10P1, NR2C2, SIRT4, MRPL30, MRPL41, EDNRA, GTF2H3, FOXO4, PTPRC, NFKBIZ, SUSD4,
LMCD1, CENPK, MYO15B, SH2B3, PHOSPHO1, OPA3, NUBP1, SYT17, CCDC25, RBM27, RABEP1, ATAD5, NPTN, TMEM94, HMG20A, MORC3, CCR7, C17orf58, ADGRF3, C1QBP, ARRDC1, DDX39B, LOC284080, C1RL, CD2BP2,
OR2T2, FAM27B, SHF, TANC1, GNB1, RAPGEF6, PSG4, BRIX1, RNF149, ALDH4A1, AVPI1, RAB11B, ACADVL, FZD5, CD99P1, ARHGAP12, S100A2, PLOD3, SRRT, MAPK11, SLAMF6, ERO1A, SNX2, HOXC13, SH2D3A,
SIKE1, HS3ST6, CLTCL1, FOXE1, RFX2, CLIC6, MIR200A, ACAP2, PCDHGB7, MTDH, NMT1, NEDD4L, CAMTA1, INCENP, BCL2, EIF1AD, BCL2A1, DCPS, ANKRA2, DCANP1, ACSS2, ATP5MC1, CTSS, MIR3190, SLC9A3-OT1,
RRS1, NFU1, USF3, ECPAS, AKAP13, IFT20, PSMG2, ICAM2, COLGALT1, SNAR-F, PTPN12, SEC62, CNR2, MIR3191, SPATA13, RNF144A, NAV2-AS4, H2AZ1, GIGYF1, MLEC, MT1M, DCTN3, HDGFL3, ARMC8, LINC01465,
CEBPZ, TOP6BL, PUS1, MIR497, MICALL2, BNIP5, MBD2, RSPRY1, PCLO, PTGER4, GSTP1, SLC46A3, PSMA3-AS1, FOXJ3, FES, PIM3, FGF8, SMAP1, HSPH1, SCYL1, MFSD6L, RNF141, PLEKHG7, ADCY3, PIK3R4,
NBEAL1, EPHB3, PQBP1, DHRSX, NDOR1, H2BC9, ATP2A3, SSR4, MIR3692, AGFG1, CIRSR, MORN4, D2HGDH, SMARCAL1, SMC2, MRM2, DNAH1, HMMR, LOC439994, LOC100507634, LGALS17A, CBX2, HDAC6, NEK11, MIR1322,
OR51B5, CDRT15P3, GPS2, CCNB1, RPL29, EXOSC2, LRRCC1, ETV5, FN1, NMNAT1, ARB2BP, HOXB5, MRPL42, ADGRF2P, TAF6L, BBS12, MIR4767, PCBP4, SAMD15, ALDH1L2, STAG2, PPP1R3E, ALG9, PSIP1, COMMD6,
GAPVD1, SF3B5, RPL32P3, MARCHF2, IFT38, ATXN7L2, ACTL6A, ST20, SUSD3, ALG1, CBX8, LRRC28, SEC11C, SELENOI, RANBP2, SLC25A10, ACSL3, FRK, STIM1, PTMA, ELOVL1, EXOSC10, HPS4, ESCO2, MIR4761,
CCDC18, MRPS14, DENND10, LOC388242, HDGF, ABHD18, ARL6IP4, ADAM17, RBBP7, C19orf47, PDE6G, MYO1D, MIR129-1, DOK7, AMIGO3, MRPS33, P2RX5, SNX1, ABR, SUGCT, DLG5, DCBLD2, POLRMT, RASA4, INCA1,
SNHG9, HSF5, MBLAC1, MPST, CUL2, GNG8, SPMIP3, NME4, DEK, RBM14, PDS5B, KCNA1, BOD1, CPNE7, SOX4, ST6GALNAC6, PPP6R1, PBXIP1, MRPL23, ACTR6, EEF1A1, NLRP3, LRRFIP2, AP2A1, RAB39A,
PLD1, FBF1, ABRAXAS1, RGL3, MTHFD1, MIR3199-1, ST8SIA5, PPEF2, PRDM15, KRTAP5-5, PTPA, FBXO7, ITPRID2, PHLPP1, AHNAK, NAPB, HAUS4, MVP, KMT2E, PSMD1, FMR1, RBBP6, PPP4R1, CFLAR, LINC00240,
PCCA, SAXO2, PDHB, FBXL9P, SETD4, ANKLE1, RAP1GAP, FOXM1, MTMR4, ANGEL2, CC2D2B, NTS, PLD3, SRP68, NOP58, IFT122, DNAAF11, NT5DC2, MYCL, C1D, TBXT, SRSF9, BCR, DNAJC14, CCL3L1,
CTSB, CTSZ, SNORD76, CPEB4, RXRA, MIDEAS, MBD4, SYNGR3, DUSP2, SETD5, MAPKAP1, PFAS, BLMH, COL22A1, EXOSC4, CCR10, KRTAP10-4, BRMS1L, SNAP47, ING1, FARSB, CTNNA3, MAP3K1, RAB31, L3HYPDH,
GRHL1, SNIP1, BMP2, MGRN1, OTUD1, RNF32-DT, COQ2, ATAD2, FBXO43, PLSCR3, CHRFAM7A, ARPC3, PREPL, LNX2, FOXH1, WHRN, MIER3, RP2, GFM2, IPO9, CDC40, TAF1B, ANGPTL6, DTNB, SNTB2,
NTMT1, DCTN5, DOK3, LONRF1, PRDM10, SPOPL, MIR4488, IFNGR1, KIF15, SLC2A4RG, CA7, ABHD14A, NOL8, RGS19, KCNH2, MAPK14, MIR4784, SEPTIN11, PPIAL4D, FGF7, RNU11, NAIF1, LOC100130417, RNASET2, FBRSL1,
PDHA1, OGFOD3, SLC9B1, LPP-AS2, LOC100506207, AQP7P3, KCNH4, STK38L, DHFR2, CAMK4, NSUN2, LYRM7, POLR3G, BBX, EVI2A, KIF22, INSIG2, MARF1, AHCY, CKMT1B, VCF2, KIAA1614, ATG2A, KLHL3, EIF4A1,
MIR4516, C2CD2L, PPOX, PSPH, KIAA0586, SIGMAR1, RGS16, LYN, MOB3A, BTF3P11, PPP4R3B, MIR4471, HES3, FANCL, HEMK1, REXO2, JMJD4, HCST, RIMS2, PHF24, JAKMIP3, HSD11B2, MTRNR2L6, DOLK, CIB2,
BANK1, CLSTN3, CARD16, HPF1, DUSP12, LIN7C, RANGRF, SPATA17, SDE2, CEACAM3, OTUD6B, CCDC174, MAN1C1, LMAN1, ARMC2, ARHGEF11, CYTH3, PCNX1, FGFBP2, STK35, MRPL39, FXYD3, KIF20B, ENDOD1, NSF,
CEP162, RBAK-RBAKDN, NDUFS3, METTL15, VPS35L, APOA1, DPCD, CLN5, FURIN, MIR3188, SH3PXD2A, LYPD6, ATP6V1G1, NOM1, COMMD2, CCDC134, ANKS3, FBH1, SPRTN, CFAP119, CRBN, KYAT3, PMS2P1, FGL2, GPR180,
SLC31A2, IMMP2L, MRPS21, APBB3, ACTMAP, E2F2, LCE3A, IRGM, PTAR1, RFX1, CENPW, OXCT1, PAFAH2, IFT22, GCNT2, SOAT2, AKR1A1, MAMSTR, POLR2J4, ISYNA1, MIR2277, DEPP1, NAA80, RGS9BP, MBP,
MSMO1, FOSB, ALOXE3, MIR150, SNORD38A, NOLC1, MIDN, NTN5, BTN3A3, SEPTIN7P2, CTSH, PLCB3, GPATCH2, NCF2, ISX, LINC00494, SNORD1B, DCP1B, BMP8B, DHPS, ICOSLG, ECHDC1, SV2B, GNB2, HTR2B,
FANCM, FZR1, MAGEF1, ANKRD26, CR1L, AMY1B, MRPS18A, INPP5A, PGD, IFT80, SEMA7A, SYPL1, SLC60A2, ATP11B, FBXO31, ALKAL1, CABIN1, SUGP1, GBP2, FMNL3, C11orf71, LSM5, PSMA7, BAHD1, HEY1,
SPI1, MIR320A, PSMC6, RAP2C, SHC4, ACP6, RND1, SLX1A-SULT1A3, CEBPD, PLK1, ADGRL1, ACTA2, LAG3, ITGB7, LSM3, CDC34, RAB8B, MIR4678, FAM204A, RBM7, MNT, SCARNA12, NSD1, MARS2, CIMAP1C,
NOC3L, ARV1, DZIP3, MZB1, PIGZ, MIR4792, MRNIP, RAB10, RABGAP1, CMKLR2, MELTF, BRD8, ICMT, ABCA15P, CDC42EP1, LY96, SON, KICS2, RPS6KC1, PARP16, RHOG, KDM4D, SLC7A1, ARHGAP4, DNAJC6,
RAP1B, MAB21L3, RND3, GPR84, CLN8, MVB12A, COX20, ADAM9, MIR4515, HNRNPF, SIRT6, TADA1, NUGGC, DYNC1LI2, GATAD1, EIF1B, HAVCR2, FAM66A, GALNT2, ANKRD20A2P, GINS1, PHF12, CARS1, PRKAR1B, PCGF5,
ESYT2, CD248, SNAR-A13, RFLNA, CNPY1, IBTK, ANKRD6, ANAPC5, NCAN, OR2T35, NABP2, FUBP3, P2RX6P, KCNMB4, PRMT1, CSTF1, MGAT3, MYNN, GCN1, ROM1, COG6, ATP5F1E, SRSF1, MIR589, ERCC2,
SRC, MIR1184-1, SCYL2, CCDC141, SNORA41, SNAR-C4, PAAF1, ADCK1, DYNLRB2, HSD3BP4, SLC35A3, PIAS1, DCAF4, SLC25A22, FAM86DP, RPS27, PRMT2IP, POT1, IL17RB, METTL5, PRTN3, ORC4, PLPP3, LCA5L, INTU,
GOSR2, PLCD3, FOXD4L4, MIR4434, SOST, RNF19A, RPL12, BTN3A1, ARID5A, GDAP1, ENTPD6, MIR4536-1, EP400, MARK3, ABHD13, SLC44A2, RASGRP2, SLC10A3, CPT1A, ILF3, SIAH1, NAALADL1, ANKRD36BP2, PMS2P5, MIR449A,
HIC2, ATP7A, POLR2C, P2RX1, MTIF2, FBXW11, MYDGF, NUMB, RPL36A-HNRNPH2, MIR3660, SLC26A4, SWT1, NIP7, ESPN, MRPS27, PRSS12, KLHL2, FAM220A, POLR2E, ARL6, BMAL1, PLEKHM1P1, ACTR3C, ADAP1, ST8SIA4,
CRIPT, ST20-MTHFS, PLEKHA2, LOC100288778, PPP1R9B, DDX51, PUF60, RGS1, CES2, ACSF2, PGM5P2, DDTL, GMFB, TEDC1, SNAI2, ALG2, SAXO4, PLXNC1, AMY1A, SERF2-C15ORF63, RRP8, PGS1, SERF2, HOXC5, CYP46A1,
SNORD61, NUDT18, SRGN, ASPHD1, PSORS1C2, H2AC7, JOSD1, SNHG3, FAM174A, SLC2A8, APOC4-APOC2, CCDC117, PMAIP1, MTMR8, ATP6V0A2, KIAA1191, SNAR-A8, SEMA4B, ARFGAP1, STRA13, PTPN22, ARHGAP19-SLIT1, NSUN7, FOXN2, ENY2,
IL12B, ACTR1B, OASL, APCDD1L, CPAP, PIGL, SIT1, PRH1-PRR4, MOCS2, BRF2, AHCYL1, TRIR, ASF1B, AP1S3, LANCL2, RPL17-C18orf32, CDNF, FBXL17, MTERF4, NRDC, ENDOG, RAB33B, DCAF10, LARP6, IFNL3,
RAD51D, GUSBP11, STX17, CTNNBL1, NCF1C, STX1A, C11orf91, SFSWAP, CLSPN, GUCY1A1, MTARC1, SSU72, SPATA6L, LPP, PIBF1, SNAR-D, CD80, SNORA29, NR1D2, RANBP10, EEA1, C6orf52, NMI, MIR1245A, ACHE,
PFKP, NHLRC4, HSPA2, MIR4797, MRPL32, ATP5F1D, PPP2R3B, C8orf76, PRCP, KIF13A, QSOX2, NINJ1, FRG1, NEAT1, MIR4727, CCDC102A, SMS, SLC35A1, NABP1, FARS2, AGPAT5, GNL2, SLC9A8, FKBP8, SMIM13,
CAMK2D, PSD, CTDSP1, CCNQP1, C1QTNF1, STX18, RUMY1, NOP16, SCAF1, MATCAP1, MAGOHB, CDC37, GPR137C, KISS1R, BAIAP2, GGT7, FLT1, CHD4, MACC1, MOB1B, GBA1LP, HOXC6, BCL6B, LINC00092, KLC1,
DBNL, MIR3691, MIR718, BCKDK, DNAH8, LRRC8B, ANKRD13A, LINC02210, SLU7, ARFGAP3, ARHGAP30, CDKL1, MICOS13, CCNL1, NFXL1, GOLGA6A, PHTF2, CORO7-PAM16, CUL4A, ASB8, KPNA1, LSR, SRM, STX16, PSMA4,
MAP6D1, NKAP, SNORD45B, E2F5, SPP1, H2BC12, CDK11B, MIR2276, PLXNB3, BTBD19, MRPL23-AS1, P3H3, GORASP2, GFAP, ATP6V1E1, FCF1, SGCE, NUDT5, BIN3, FBXW9, LIF, C8orf58, H2BC21, SF3A1, MIR1208,
HPCAL1, NAPA, MED13L, PPRC1, MAP3K8, CPT2, POU2AF1, MRGPRD, GALNT7, MYH8, MCC, C1orf220, SLC25A24, SLC52A2, SF1, RNF31, SLC25A45, MTNAP1, NCAPG, FLJ42351, FAM182B, PSMB2, LOC730668, IGSF9B, MMP7,
NCKAP1L, RHEB, CKB, MARVELD2, FAM151A, GSDMA, GADD45GIP1, HDDC2, CCDC71, NUP205, RNF145, GSTO2, LDHB, RAD17, SNAR-A6, LOC100630923, AASDH, ELP1, CECR7, LINC00471, LINC00469, EIF3F, ETFA, APEX1, LCA5,
ITGB8, MED21, ATP5ME, NR4A3, RIN1, LOC100507577, CHAMP1, MFN1, ATG12, JADE2, LSP1, LARP1B, NSUN4, MTG2, SWI5, BCL2L13, C2orf76, NDFIP1, ASPHD2, RSBN1L, ATP8B3, PTPRJ, CPTP, SNORD37, BRAT1,
NDUFA9, HERC2P7, KIAA2013, KDELR2, GNRHR2, ISG20, GSDMD, NDUFAF8, MDH1, NMD3, MAP3K4, DDX42, RFX3, NBPF9, P2RX5-TAX1BP3, MIR3148, ARAF, INTS6, MIER1, HIP1, STK32C, PGK1, ACER2, MARCO, PTP4A1,
CFAP20, MRPL15, PAXBP1, DTX1, CD209, EIF3A, CLIC4, STEAP3, SERP1, FLAD1, PMS2P2, NOP14-AS1, CARMIL2, MIR4484, LOC100129931, KDM4B, MYL6B, PPAN-P2RY11, DHRS4-AS1, PIK3R1, ABL1, SAP30BP, SHFL, AUH, SNORD50A,
MOSPD2, CNP, LRCH4, MTMR6, PI4KA, ADAM1A, SPCS2, OPN5, GFOD1, PDE12, AGO2, LOC339593, CD164, CTPS1, CD72, RHBG, ATG3, GOLGA8A, GTF2IRD2B, DNMT3B, BRI3BP, GSTA4, BOD1L1, SPATA4, PELO,
FGF7P6, COPZ1, CTNNB1, RSRC1, TMEM121B, EIF2B5, FAM138A, DNAJC10, PLEKHA8P1, SNX29P2, SOX18, CHPF, ENTR1, RBM5, FXYD2, SPPL2A, RNF20, COL9A2, NUP155, DUSP3, ATP5PD, MICU2, H1-4, PIGV, JSRP1,
AK3, LOC653513, RPS6KA3, DVL1, SIGLECL1, IP6K2, SPATA31F2P, STPG2, GLYCTK, PKN3, GNPTAB, MSRB2, CFL2, MTPN, SLC31A1, SYVN1, CTSA, DRC8, P4HTM, IFNAR1, HCN3, PRIM1, PSPC1, LNP1, PPP1R42,
RPL4, GHRH, ARMCX4, CCPG1, RNF41, S100A11, RIPOR2, CD320, PLCL1, DDA1, APBB1IP, LRPAP1, COPS4, IKBKB, LOC339803, RXFP3, SNORD96A, ARPC1B, AQP7P1, RNF125, TAB1, CA14, EDC4, RACGAP1, SNORA24,
CHFR, GJA3, FAM90A1, PRSS3P2, ALDH2, ORMDL2, SGSM2, RRN3, NKIRAS1, DOCK2, LINC00574, SEPTIN10, NXT2, DOCK8-AS1, SNORD75, BTBD9, BARD1, STYXL1, ETFBKMT, CKAP5, STK40, PDCD1, KRCC1, EIF4G2, BANP,
F13B, OST4, ANKHD1, BICRA, KLHL5, SPCS1, PIP4K2A, SLC23A1, FERRY3, SFR1, FHIP2B, CYFIP2, GGNBP2, FADS1, AP5Z1, FKBP5, NAPSB, EIF1, CTRC, LINC02716, MRTO4, CD2AP, QRSL1, H2AC17, GNG2,
ARL14EP, MIR663B, SAMSN1, AP1S2, CAB39L, KLF15, KBTBD3, PHF13, DLST, C1QC, PCCB, PCBD2, RLF, PPM1A, EFNB3, BTRC, DAZAP1, SMIM7, CCND3, RAB5IF, COXFA4L2, LNPK, FBXL16, SNAR-A1, BSG,
PRPF19, MARCHF5, CENPB, RXFP4, PHIP, CAPN10, LPAR5, LOC100505715, AEN, CETN4P, SNAR-G2, RTF2, CREB3L4, DIS3L2, ISCU, PRKAB1, MGC72080, COQ10B, FJX1, AKAP8L, SEC63, ANKRD39, FAS, SKAP1, CCDC150,
AMY1C, SMOC1, PRKD3, FLII, ASB10, ADORA2A, LOC653486, RAB30, IFT57, EPRS1, ALG3, RGS2, GCSH, EXOSC1, HS6ST1, PAK1, SSX8P, SERPINH1, FLJ44511, CEP76, FAM3C, SP110, CD300LB, ABCE1, MTHFR,
SARNP, PDE7A, LINC02875, CTRB1, NGLY1, CCDC171, RNF144B, IKZF2, CCDC169-SOHLH2, LONP1, RPS8, QPRT, SNORD25, MNX1, ING2, RBM33, DBIL5P, RABL6, SMPD4, ASIC1, INPP5F, CPED1, CXorf58, KLHL24, CYP1B1,
MXD1, FANCC, MCAT, MIR4439, M6PR, H1-10-AS1, DGUOK, CYREN, MMAA, DPM1, KBTBD2, MKKS, DSCC1, PIGW, DPH6, DICER1, FAM66C, PPIF, SPRED1, ATP6V0E1, MIR548AD, TMEM131L, KHDRBS3, LRRC31, SGCA,
ATF5, COL9A1, IWS1, RPP25L, QSOX1, SOS1, INTS11, SIK2, CYB5R3, KIAA1143, EVI5L, HINFP, NPC1, SMAD5, DUS4L, MIR3912, SPTLC1, DNAJC18, ACKR1, GBP4, PMM1, MAMLD1, CDC5L, FBXW8, NOP14,
HKDC1, SP3, BGLAP, CFAP69, AAMDC, SLN, C19orf38, HMGN3, MTFMT, MAML1, LOC100131564, SGPP1, CITED2, SH3YL1, CORO1A, CEP19, SETD1B, KLLN, KCNK4, MIR4764, C21orf58, PUM1, GLO1, PMCH, MS4A14,
COX7C, KDM3B, MICAL3, REX1BD, CBX5, MIR4739, MLST8, RPP14, CDKN2B, MB21D2, PCDH15, EIF2S2, ELOVL5, PPM1G, KATNBL1, ANKRD46, MIRLET7D, DHX38, HTR1A, MMP11, GINS4, SNORA71D, NKD2, FAH, MIR3666,
PKIG, PMF1-BGLAP, ARAP1, LCAT, ARL10, MTREX, MAPT, MYL4, SERINC3, RHBDF2, SNRNP25, ATXN1L, DIPK1A, MIR24-2, TAF4B, PRR18, LINC03033, PEX7, LOC644656, SMIM15, NIT1, MRPS23, NR2C2AP, ELAPOR1, BEGAIN,
BTBD1, MRPS5, S100A9, SLC13A3, DMAC2L, GPR142, ZNG1B, RND2, FIG4, REEP3, NQO2, METTL25B, MIR1539, CNIH4, CHD5, CTU2, LMNB2, RNGTT, SLC5A5, CCSER1, MDH2, CCDC86, BLTP2, MIR4482, RANGAP1,
IRF2BPL, FLJ42627, H2AC11, TSLIG2, LOC100128573, RPA1, CLPP, NRF1, CLHC1, RBM8A, XTBD1, LOC143666, NUMA1, PDLIM1, ESPL1, OTUB1, RPL26L1, IDE, SMC1A, GUSBP2, CALN1, PRKAA1, RING1, PIGQ, PHPT1,
SNRNP40, SBNO2, PRSS2, OSBP, KIF2C, EID1, PGPEP1, CDKAL1, KLF2, DNTTIP1, KIF24, PCDHGC4, METTL16, FLJ42102, STON1-GTF2A1L, NYX, WASHC2A, C6orf120, BCL9L, PMF1, SMARCD2, INPP5E, RCHY1, NBEA, COPS2,
ITGA2B, SH2D5, MYO5A, BAZ2B, FKBP2, INHBE, DNAJC17, CREBZF, CCL5, GNAZ, BDH2, DENND2B, MOAP1, ESPNL, PPP2R5D, HNRNPA1L2, C18ORF21, HENMT1, CEACAM6, MGARP, LOC93622, MIR3150B, NKAPL, YWHAH-AS1, EMC8,
LBX2, GAB3, LMBR1L, OR5B21, NAA25, BTLA, RARS2, POLA1, IL2RB, KIF1B, MIR3655, ARL4A, GPBAR1, SDHAP3, GPAT3, FLNC, PLRG1, MDFIC, LUC7L3, GOLGA5, MRM1, CASTOR1, HRC, RAC3, PCGF6,
CHST3, CTBP1-DT, EDEM1, PRPF31, PENK, RASGRP4, MRPL10, ABCB10, HOMEZ, FBXL20, CREB3, ARMC10, PRDX5, H1-3, CASP5, MYCBP2, GUF1, MIGA1, ENO1-AS1, LOC155060, CD19, AHI1-DT, COPS5, FAM24B, FERMT2,
ITPR2, SHROOM1, PCNA, RWDD3, FKBP14, HEG1, CCT7, PHF5A, AMZ2, PAPOLG, CDK2AP1, NUFIP1, APAF1, RUNDC3B, NUDT4, MAP4K4, AFMID, MCF2L-AS1, DTWD1, LOC100630918, GLOD5, AP5M1, IFI6, LRRC61, PRKCH,
PTPN1, POMZP3, GTF2H2, PIGB, DHRS7, RLN2, MREG, CEP112, ARF6, MIR130A, AZI2, PGM5, MIR4713, SHPRH, ETF1, MLLT10, NAPEPLD, SPAG7, LOC643339, SLC22A23, SLC3A2, PCF11, CD6, SNORD79, RNF138,
CEP57L1, DDX60, MIR4278, C17orf107, PACRG, HCFC1, DONSON, HJURP, HROB, PPIG, APOB, RSL24D1, ABTB1, ACOX3, NR1H3, MIR4329, CSNK1G3
